Organism: Mus musculus
Source: Enrichr library TargetScan microRNA 2017
Set type: predicted targets of a microRNA
Resource: http://www.targetscan.org/

Genes (438):
2900026A02Rik, Abcg1, Abhd2, Abi3bp, Acvr2b, Adam19, Adamts9, Adat2, Adcy4, Adcy9, Adcyap1r1, Adgra1, Aen, Aida, Ak2, Akr1b10, Akt3, Alg9, Alpk1, Amer3, Ank2, Anks6, Anxa8, ANXA8L1, Apobec2,
Aqp7, Arhgap31, Arhgef10, Arhgef33, Arhgef5, Arl3, Arl4a, Arrb1, Asb7, Asb8, Atg7, Atp11a, Atp9a, Aup1, B3gnt2, B3gnt7, Barhl1, Bcl7a, Bhlhe22, Bloc1s5, Bmf, Btbd19, Btbd9, Btrc, C10ORF76,
C12ORF49, C16ORF82, C1qtnf1, C20ORF24, C22ORF46, C3ORF30, Hpca, Cadm2, Calm3, Caln1, Camk2b, Capn1, Capn2, Casr, Ccdc71l, Ccdc93, Ccn1, Ccnj, Ccsap, Ccser1, Ccser2, Cd300lg, Cdc14a, Cdc6, Cdk1,
Cdk13, Cdsn, Celf5, Chst10, Chst3, CKMT1A, CKMT1B, Cldn12, Clip4, Cnep1r1, Cnr1, Col4a4, Col7a1, Cpeb2, Cpm, Crabp1, Creb5, Creld1, Csgalnact1, Cstf2, Ctbp2, Ctdspl, Cul5, Cyp1b1, Cyp26b1,
Cys1, Dcaf12, Dcbld2, Dcdc2a, Dclk1, Dcun1d2, Det1, Dlat, Dlc1, Dlg3, Dlx2, Dmd, Dnajc16, Dtna, Dusp4, Ebf1, Ebf4, Edn3, Ednrb, Efnb2, Elavl3, Entpd6, Epb41l2, Epc2, Epha10,
Ern1, Esr2, Etnk2, Etv1, Exoc7, Exph5, Eya4, F11r, Fam107b, Fam149b, Fam174b, Fam220a, Fat3, Fbxo32, Fbxo44, Fem1a, Fermt3, Fezf1, Fgf1, Fgf11, Fgf3, Fhdc1, Fhl2, Fktn, Flnb,
Flt1, Fndc4, Fosb, Fosl2, Foxd1, Foxl2, Foxp4, Fscn1, Fshr, Fzd5, Gcn1, Glb1l3, Gltp, Gmeb2, Gna13, Gnptab, Gorab, Got1, Gpr137b, Grid2ip, Grip2, Hcn4, Heatr1, Hemk1, Hnrnpa0,
Hras, Hs6st3, Htr2a, Hycc1, Idh3a, Ift54, Igfbp3, Ikzf2, Il17ra, IL26, Il2rb, Inava, Isca2, ISY1-RAB43, Itga11, Itk, Jade2, Jaml, Jph3, Elk3, Kcnip4, Kcnk5, Kcnn3, Kif3a, Kif5c,
Kitl, Klf12, Klf13, Klf9, Klhdc7a, Klhl3, Klkb1, Kmt2a, Kmt2d, Krtap3-2, Lamc2, Lgi2, Lif, Lman1, Lratd1, Lrch4, Lrfn1, Lrp12, Lrrtm4, Lsp1, Luzp2, Mab21l1, Maml1, Man1a2, Map1b,
Map3k2, Marchf6, Marf1, Mb, Mboat2, Mcc, Mcoln3, Mcu, Mcur1, Mdfic, Mdga1, Med11, Med22, Melk, Mesp1, Mfap3, Mfsd1, Midn, Mitf, Mmp10, Mob1b, Mpeg1, Mrps25, Mtfr1, Muc20,
Mycl, Myh9, Myrf, Ndc1, Nfasc, Nfat5, Nfatc4, Nfia, Nfkbib, Nfx1, Nhej1, Ninj1, Nlrp14, Nploc4, Nt5dc3, Nudt12, Nufip2, Nup35, Nynrin, Oasl2, Ogt, Orai1, P2rx7, Pak5, Pank1,
Papolb, Parp16, Pax7, Pcdhb14, Pdcd6ip, Pde1c, Pdgfa, Pdk4, Pdpk1, Pds5b, Pdzd9, Pea15a, Peds1, Peli1, Perp, Phc2, Phf2, Phf23, Phip, Phkb, Pigk, Pip4k2a, Pirt, Pitrm1, Pla2g2f,
Plekhm3, Plxdc1, Popdc2, Pou2f2, Ppil1, Ppm1a, Ppp2r2a, Prdm16, Prkab1, Prkce, Prom2, Prrc2b, Ptpn3, Pxmp4, Tns1, R3hdm2, Rab43, Ralgds, Ranbp10, Rap1b, Rap2a, Rassf2, Rbm47, Ret, Rgs9bp,
Rhbdf2, Rimbp2, Ripply3, Rnase11, Rnd1, Rnf144a, Rora, Rps6ka3, Rps6ka6, Rrp1b, Rspo1, Rtn4r, Samd5, Sbk1, Sbno1, Scara5, Scml4, Scn3b, Scn4a, Sec14l5, Sec22a, Selenoi, Sema4d, Septin10, Shisa2,
Siah2, Sik3, Sipa1l2, Slamf6, Slc15a4, Slc16a7, Slc25a17, Slc25a27, Slc30a5, Slc34a3, Slc48a1, Slc7a2, Smad9, Snx18, Socs5, Sox7, SP140L, Spata6l, Spats2l, Spr, Spry1, Srgap1, Ssbp1, Ssh2, Stat5b,
Stt3a, Sufu, Sys1, Taok3, Tasp1, Tbc1d30, Tbc1d4, Tbl1xr1, Tdrd6, Tiam1, Ticam2, Timm17b, Tldc2, Tmcc3, TMED7-TICAM2, Tmem100, Tmem125, Tmem132b, Tmem164, Tmem178, Tmem218, Tmod3, Tnfsf13b, Tnk2, Tomm40l,
Tpsg1, Trib1, Trim33, Trim9, Trp73, Tspan11, Ttc23, Ubash3b, Ube2k, Unc13a, Usp9x, Utrn, Vangl2, Vezf1, Vgll3, Vps13b, Vps13d, Vsig10l, Wasl, Wdfy1, Wnt4, Xirp1, Yod1, Zbtb43, Zbtb48,
Zc3h7a, Zdhhc17, Zfhx4, Zfp407, Zfp516, Zfp523, Zfp652, Zfp704, Zmynd10, ZNF236, ZNF3, ZNF747, Zzef1

Gene list: mmu-miR-5103
